PMC4196925-pone.0109760.s005.xlsx-Supp Table 1 Genes In Immune mo-PBX2 Mod PBX2
Homo sapiens, Enrichr library Rummagene transcription factors

Study: PMC4196925
Set type: gene sets mined from supplementary tables of open-access papers
Resource: https://rummagene.com/

Genes (99):
AOC2, AOC3, ARHGAP25, BAZ2B, BEST1, BTN2A1, BTN2A2, BTN2A3P, C5AR2, CASC3, CASS4, CD46, CEP63, CFAP92, CPPED1, CSF2RB, CSNK1G2, CTBS, CXCR2, DEDD2, DENND3, DENND5A, DHX34, DOCK5, DYNC1LI1,
EPHB1, EPS15L1, ERF, F11R, FOXO4, GAB2, GAB4, HAL, HECW2, IGF2R, INKA2, ITM2B, LRRC4, LRRK2, MAP2K4, MBD6, MNDA, MPPE1, MSL1, MXD1, NDE1, NEDD9, NHSL2, NPEPPS, OSBPL2,
OSGIN2, PANX2, PBX2, PIAS1, PIP4P2, PKN2, PPP4R1, PREX1, PYHIN1, RAF1, RALBP1, RASSF3, REM2, REPS2, RGL2, RNF24, RPGR, RSBN1L, SEC14L1, SLC45A4, SLC6A6, SOD2, SPAG9, SRPK2, ST6GALNAC2,
ST8SIA4, STK40, STX3, TMCC1, TMCC3, TMEM154, TMEM71, TNFRSF10A, TNFRSF10B, TNFRSF10C, TNFRSF10D, TUT7, UBN1, UBR2, UIMC1, USP4, VMP1, WAC, WIPF1, WIPF2, XKR8, ZDHHC18, ZNF267, ZNF646
